GO term: mitotic spindle assembly checkpoint signaling
Species: Candida albicans SC5314
Database: Gene Ontology annotations
Description: A mitotic cell cycle checkpoint that delays mitotic sister chromatid separation and consequently the mitotic metaphase/anaphase transition until the spindle is correctly assembled and chromosomes are attached to the spindle. Spindle assembly checkpoint signaling begins with the activated Mph family kinase, and results in the inhibition of the Anaphase Promoting Complex and its activator Sleepy/Cdc20 by the mitotic checkpoint complex (MCC).
Identifier: GO:0007094
Synonyms: mitotic cell cycle spindle assembly checkpoint; mitotic checkpoint; mitotic spindle assembly checkpoint; mitotic spindle assembly checkpoint signalling; signal transduction involved in mitotic cell cycle spindle assembly checkpoint; signal transduction involved in mitotic spindle assembly checkpoint
Parent terms: is a negative regulation of mitotic metaphase/anaphase transition; is a spindle assembly checkpoint signaling; is a mitotic spindle checkpoint signaling
Aspect: biological process
Evidence codes: IBA biological aspect of ancestor; IEA electronic annotation; IGI genetic interaction; IMP mutant phenotype

Genes annotated directly (7):
- BUB2 (Bub2p): acts upstream of or within, IMP PMID:18211963
- CAALFM_C600260WA (ubiquitin-conjugating protein): acts upstream of or within, IEA
- GLE2 (RNA export factor): acts upstream of or within, IEA
- IPL1 (aurora kinase): acts upstream of or within, IEA
- MAD2 (spindle checkpoint protein): acts upstream of or within, IGI with SGD:S000003567 PMID:12100546; IMP PMID:12100546 | involved in, IBA
- MPS1 (serine/threonine/tyrosine protein kinase): acts upstream of or within, IMP PMID:25025778 | involved in, IBA
- SGO1 (Sgo1p): acts upstream of or within, IMP PMID:34407255

Genes annotated directly: involved in, IBA (4):
- BUB1 (protein kinase)
- BUB3 (Bub3p)
- CAALFM_C112660WA (coiled-coil domain-containing protein)
- CAALFM_C604120CA (uncharacterized protein)
